Galictis vittata: curated Gene Ontology annotations
Source: UniProt-GOA
Evidence codes: ISS sequence or structural similarity

mitochondrial inner membrane (cellular component, GO:0005743)
- MT-CYB (Cytochrome b): located in, ISS
